# excretory pore(WBbt:0005778)

Organism: Caenorhabditis elegans
Source: WormEnrichr library Anatomic Associations WormBase 2018
Set type: genes associated with an anatomical structure

Genes (16):
grd-6, wrt-10, grd-2, grl-19, let-413, cuti-1, egg-6, cgt-1, lpr-1, nhx-3, daf-6, qua-1, mua-3, vha-12, let-4, nhr-25
